Organism: Mus musculus
Source: Alliance of Genome Resources curated wild-type expression
Aspect: anatomical structure
Further genes annotated only to more specific terms: 1269

Genes expressed here (24):
- Add2 (adducin 2): (TS23, RNA in situ) PMID:21267068
- Arl8b (ADP-ribosylation factor-like 8B): (TS23, RNA in situ) PMID:21267068
- Atp1a1 (ATPase, Na+/K+ transporting, alpha 1 polypeptide): (TS24, RNA in situ) PMID:8203495
- Atp1a2 (ATPase, Na+/K+ transporting, alpha 2 polypeptide): (TS24, RNA in situ) PMID:8203495
- Atp1b1 (ATPase, Na+/K+ transporting, beta 1 polypeptide): (TS23, RNA in situ) PMID:21267068
- Bcat1 (branched chain aminotransferase 1, cytosolic): (TS22, RNA in situ) PMID:17150414
- Cadps (Ca2+-dependent secretion activator): (TS23, RNA in situ) PMID:21267068
- Cntn2 (contactin 2): (TS22, immunohistochemistry) PMID:8089271
- Dcps (decapping enzyme, scavenger): (TS23, RNA in situ) PMID:21267068
- Foxp2 (forkhead box P2): (TS23, RNA in situ) PMID:21267068
- Gba2 (glucosidase beta 2): (TS23, RNA in situ) PMID:21267068
- Lhfpl6 (LHFPL tetraspan subfamily member 6): (TS23, RNA in situ) PMID:21267068
- Lypd1 (Ly6/Plaur domain containing 1): (TS23, RNA in situ) PMID:21267068
- Map2 (microtubule-associated protein 2): (TS21, immunohistochemistry) PMID:8207383
- Npas1 (neuronal PAS domain protein 1): (TS23, RNA in situ) PMID:21267068
- Osbpl6 (oxysterol binding protein-like 6): (TS23, RNA in situ) PMID:21267068
- Otp (orthopedia homeobox): (TS20, RNA in situ) PMID:7913821
- Pde10a (phosphodiesterase 10A): (TS23, RNA in situ) PMID:21267068
- Sall1 (spalt like transcription factor 1): (TS23, RNA in situ) PMID:21267068
- Shisal1 (shisa like 1): (TS23, RNA in situ) PMID:21267068
- Slc35f2 (solute carrier family 35, member F2): (TS23, RNA in situ) PMID:21267068
- Stam2 (signal transducing adaptor molecule (SH3 domain and ITAM motif) 2): (TS23, knock-in reporter) PMID:22143071; (TS24, knock-in reporter) PMID:22143071; 4 more
- Tpbg (trophoblast glycoprotein): (TS23, RNA in situ) PMID:21267068
- Zfp647 (zinc finger protein 647): (TS23, RNA in situ) PMID:21267068

Structure: medulla oblongata lateral wall
Identifier: EMAPA:17552
Parent terms: part of medulla oblongata
Child terms with annotated genes: medulla oblongata alar plate (397); medulla oblongata basal plate (1226); medulla oblongata sulcus limitans (6); medulla oblongata mantle layer (8); medulla oblongata ventricular layer (382); medulla oblongata marginal layer (4)
